Gene list: popliteal pterygium
Species: Homo sapiens
Database: Harmonizome dataset HPO Gene-Disease Associations
Description: A pterygium (or pterygia) occuring in the popliteal region (the back of the knee). (Human Phenotype Ontology, HP_0009756)
Link: http://compbio.charite.de/hpoweb/showterm?id=HP:0009756
Set type: phenotype
Association: gene-phenotype associations by mapping disease genes to disease phenotypes
Measurement: association by data aggregation

Genes (8):
BHLHA9, GPC6, CHRNG, CHRNA1, CHRND, RAPSN, IRF6, RIPK4
